GO term: NAD binding
Species: Aspergillus nidulans FGSC A4
Database: Gene Ontology annotations
Description: Binding to nicotinamide adenine dinucleotide, a coenzyme involved in many redox and biosynthetic reactions; binding may be to either the oxidized form, NAD+, or the reduced form, NADH.
Identifier: GO:0051287
Synonyms: nicotinamide adenine dinucleotide binding
Parent terms: is a adenyl nucleotide binding
Child terms with annotated genes: NAD+ binding (13)
Aspect: molecular function
Evidence codes: IDA direct assay; IEA electronic annotation

Genes annotated directly (1):
- nmrA: enables, IDA PMID:11726498; IDA PMID:15537757

Genes annotated directly: enables, IEA (39):
- ANIA_04793 (aspartate-semialdehyde dehydrogenase)
- ANIA_09514 (D-2-hydroxyacid dehydrogenase family protein)
- AN7461
- ANIA_02723 (histidinol dehydrogenase family protein)
- ANIA_02414 (protein ndiD)
- ANIA_08030 (uncharacterized protein)
- ANIA_10668 (uncharacterized protein)
- ANIA_00775 (D-mandelate dehydrogenase-like dehydrogenase)
- ANIA_07934 (uncharacterized protein)
- leu2A (3-isopropylmalate dehydrogenase LEU2)
- ANIA_01003 (isocitrate dehydrogenase (NAD(+)) IDH2)
- ANIA_05790 (isocitrate dehydrogenase (NAD(+)) subunit 1)
- ANIA_04822 (putative tartrate dehydrogenase)
- ANIA_00593 (uncharacterized protein)
- ANIA_00351 (glycerol-3-phosphate dehydrogenase (NAD(+)) gfdA)
- argEF (bifunctional acetylglutamate kinase/N-acetyl-gamma-glutamyl-phosphate reductase)
- ugd2 (putative UDP-glucose dehydrogenase Ugd1)
- ANIA_07663 (D-mandelate dehydrogenase-like dehydrogenase)
- ANIA_02335 (NAD(P)-dependent oxidoreductase)
- ANIA_00672 (NAD(P)-dependent oxidoreductase)
- ANIA_06168 (malate dehydrogenase (oxaloacetate-decarboxylating) maeA)
- ANIA_05629 (NADH-quinone oxidoreductase subunit ndiA)
- ANIA_10783 (NAD(P)-dependent oxidoreductase)
- ANIA_01563 (D-isomer specific 2-hydroxyacid dehydrogenase family protein)
- ANIA_02999 (isocitrate dehydrogenase (NADP(+)) idpA)
- lysB (homoisocitrate dehydrogenase)
- ANIA_02583 (glyceraldehyde-3-phosphate dehydrogenase (phosphorylating) gpdC)
- ANIA_00797 (trifunctional histidinol dehydrogenase/phosphoribosyl-AMP cyclohydrolase/phosphoribosyl-ATP diphosphatase)
- ANIA_02793 (3-isopropylmalate dehydrogenase B)
- gpdA (glyceraldehyde 3-phosphate dehydrogenase GpdA)
- ANIA_06933 (malate dehydrogenase (oxaloacetate-decarboxylating) maeB)
- ANIA_04003 (isocitrate/isopropylmalate dehydrogenase family protein)
- aciA
- ANIA_05534 (D-mandelate dehydrogenase-like dehydrogenase)
- ANIA_00628 (2-hydroxyacid dehydrogenase)
- ANIA_08866 (D-3-phosphoglycerate dehydrogenase)
- ANIA_06792 (glycerol-3-phosphate dehydrogenase (NAD(+)) gfdB)
- ANIA_00701 (D-isomer specific 2-hydroxyacid dehydrogenase family protein)
- ANIA_05030 (D-mandelate dehydrogenase-like dehydrogenase)

Further genes annotated to more specific terms (11):
- AN10449
- AN11873
- AN1226
- AN2882
- ANIA_01782 (SIR2 family NAD-dependent protein deacylase)
- ANIA_06215 (uncharacterized protein)
- ANIA_07008 (protein hadA)
- ANIA_07238 (uncharacterized protein)
- ANIA_08921 (uncharacterized protein)
- ANIA_10471 (uncharacterized protein)
- ANIA_11067 (putative SIR2 family histone deacetylase)
